Organism: Homo sapiens
Source: Human Phenotype Ontology gene annotations

Genes with this phenotype in their diseases (5):
- CACNA1H (calcium voltage-gated channel subunit alpha1 H): Childhood absence epilepsy (ORPHA:64280, occasional)
- GABRA1 (gamma-aminobutyric acid type A receptor subunit alpha1): Childhood absence epilepsy (ORPHA:64280, occasional)
- GABRB3 (gamma-aminobutyric acid type A receptor subunit beta3): Childhood absence epilepsy (ORPHA:64280, occasional)
- GABRG2 (gamma-aminobutyric acid type A receptor subunit gamma2): Childhood absence epilepsy (ORPHA:64280, occasional)
- JRK (Jrk helix-turn-helix protein): Childhood absence epilepsy (ORPHA:64280, occasional)

Phenotype: Punding
Punding is a stereotypical motor behavior characterized by an intense fascination with repetitive, excessive and non-goal oriented handling, and examining of objects.
Identifier: HP:0030218
Parent terms: is a Motor stereotypy
